Organism: Candida tropicalis MYA-3404
Source: Gene Ontology annotations
Aspect: biological process
Evidence codes: IEA electronic annotation

Genes annotated directly (1):
- CTRG_04539 (fungal specific transcription factor domain-containing protein): acts upstream of or within, IEA

GO term: sulfur utilization
A series of processes that forms an integrated mechanism by which a cell or an organism detects the depletion of primary sulfur sources and then activates genes to scavenge the last traces of the primary sulfur source and to transport and metabolize alternate sulfur sources. The utilization process begins when the cell or organism detects sulfur levels, includes the activation of genes whose products detect, transport or metabolize sulfur-containing compounds, and ends when the sulfur is incorporated into the cell or organism's metabolism.
Identifier: GO:0006791
Synonyms: sulphur utilization
Parent terms: is a response to nutrient levels
